nephrotic syndrome type 2
Homo sapiens, Rat Genome Database disease ontology annotations

A familial nephrotic syndrome characterized by steroid resistance and childhood onset of proteinuria, hypoalbuminemia, hyperlipidemia, and edema that has material basis in homozygous or compound heterozygous mutation in the NPHS2 gene encoding podocin on chromosome 1q25-q31.

Identifier: DOID:0080379
Synonyms: NPHS2; NPHS2-related condition; SRN1; steroid-resistant nephrotic syndrome; steroid-resistant nephrotic syndrome, autosomal recessive; steroid-resistant nephrotic syndrome, familial idiopathic
Parent terms: is a autosomal recessive disease; is a focal segmental glomerulosclerosis; is a familial nephrotic syndrome
Evidence codes: EXP inferred from experiment; IAGP association of genotype and phenotype; IEP expression pattern

Genes annotated directly (22):
- ANXA5 (annexin A5): IEP PMID:17999093
- APOE (apolipoprotein E): IAGP from ClinVar PMID:15256764
- APOL1 (apolipoprotein L1): IAGP from ClinVar PMID:20635188
- AVIL (advillin): IAGP from ClinVar PMID:25741868; IAGP from ClinVar PMID:29058690
- COL4A4 (collagen type IV alpha 4 chain): IAGP from ClinVar PMID:25741868
- COL4A5 (collagen type IV alpha 5 chain): IAGP from ClinVar PMID:24304881; IAGP from ClinVar PMID:32581362
- CRB2 (crumbs cell polarity complex component 2): IAGP from ClinVar PMID:25557779; IAGP from ClinVar PMID:25557780
- DGKE (diacylglycerol kinase epsilon): IAGP from ClinVar PMID:25741868
- FAT1 (FAT atypical cadherin 1): IAGP from ClinVar PMID:25615407
- NPHS2 (NPHS2 stomatin family member, podocin): EXP from CTD PMID:21171529; IAGP from ClinVar; IAGP from OMIM; 23 more
- NR3C1 (nuclear receptor subfamily 3 group C member 1): IEP PMID:20419394
- NUP205 (nucleoporin 205): EXP from CTD PMID:26878725
- NUP93 (nucleoporin 93): EXP from CTD PMID:26878725; IAGP from ClinVar
- PKD1 (polycystin 1, transient receptor potential channel interacting): IAGP from ClinVar PMID:25741868
- PLA2G7 (phospholipase A2 group VII): disease progression, IAGP PMID:9853251
- PLCE1 (phospholipase C epsilon 1): IAGP PMID:20591883
- REN (renin): IAGP from ClinVar
- SGPL1 (sphingosine-1-phosphate lyase 1): IAGP from ClinVar PMID:25741868
- SMARCAL1 (SNF2 related chromatin remodeling annealing helicase 1): IAGP from ClinVar PMID:11799392
- TRPC6 (transient receptor potential cation channel subfamily C member 6): IAGP PMID:21511817
- WT1 (WT1 transcription factor): IAGP from ClinVar PMID:10762296
- XPO5 (exportin 5): EXP from CTD PMID:26878725
